# lateral oviduct circular muscle cell

Organism: Drosophila melanogaster
Source: FlyBase phenotype annotations (phenotypic class, or the anatomical structure affected)

Muscle cell that is part of a striated array of circular muscle fibers forming an almost continuous sheet around the lateral oviduct (Miller, 1950; McQueen et al., 2922).

Genes whose perturbation gives this phenotype (1):
- Col4a1 (Collagen type IV alpha 1): Col4a1<DTS-L3> (heat sensitive) PMID:22037604

Identifier: FBbt:00007338
Parent terms: is a adult circular muscle cell; is a female-specific anatomical entity; part of lateral oviduct
